GO term: cervix development
Species: Sus scrofa
Database: Gene Ontology annotations
Description: The reproductive developmental process whose specific outcome is the progression of the cervix over time, from its formation to the mature structure.
Identifier: GO:0060067
Parent terms: is a reproductive structure development; is a animal gross anatomical part developmental process
Aspect: biological process
Evidence codes: IEA electronic annotation

Genes annotated directly (1):
- LHX1 (LIM homeobox 1): involved in, IEA
